# vegetative growth: arrested (sodium chloride)

Organism: Saccharomyces cerevisiae S288C
Source: Saccharomyces Genome Database phenotype annotations

Genes whose perturbation gives this phenotype (1):
- HOG1 (mitogen-activated protein kinase HOG1): null, classical genetics, complete 1-2 doublings prior to growth arrest PMID:19447106

Parent terms: is a vegetative growth: arrested
